Organism: Homo sapiens
Source: HGNC gene groups

Members (9):
- CCT8
- TCP1 (t-complex 1)
- CCT4
- CCT6A
- CCT2
- CCT3
- CCT7
- CCT5
- CCT6B

Gene group: Chaperonin containing TCP1 (CCT)
References: PMID:31939165.
Identifier: HGNC group 3670
Parent terms: subgroup of Chaperonins
